Organism: Homo sapiens
Source: ChEA3 tissue library, cervix
Content: genes co-expressed with the factor in samples of this tissue

Co-expressed genes (300):
HOXA1 IVL GJB5 TMEM265 MAL2 ZNF525 TUBBP5 ZNF718 NLRP3P1 FABP5P7 COCH NCK2 RP11-618P13.1 PRSS3 RCAN3 AC027612.6 GPN1 ZNF256 CTNNBIP1 FOXA2 ZNF625 ARL2BP FGF11 AP003419.11 ZNF137P
SCEL HOXA4 STN1 BMS1P10 RAB27B ANO1 NSFL1C HOXA7 MALL CLCA3P THSD1 UGT1A6 PRELID2 PSMF1 MGAT2 FAM110A LINC00431 NT5C1B MNAT1 MOCS1 HLA-H RP11-794P6.2 KIAA1549L RP11-453E17.3 FLG
PGAP4 GJB4 MAX KIAA0040 SH3BP1 ZNF845 CREB1 RP11-456N14.6 ZNF883 HOXA9 UCHL3 TMEM191A HOXB4 PTPN9 PCDHA12 IFNWP19 GPR15LG RP11-255H23.2 TBC1D14 EHHADH HCG4P7 GJB6 ZNF404 RP13-608F4.5 PLP1
RP11-204M4.2 CD177 CELF6 OVOL1 RNF2 LIAT1 SPTLC1P1 ADIRF CSNK2A1 RNASE7 CYP4F35P CSNK2A3 UNC119B C6orf47 KCNE2 MYADM RAB1B CARD11 ORAI3 AC098826.5 FAM91A1 FADD RAET1L MED27 SLC6A17
ANXA8L1 ANKRD6 SORD ZFP90 SMPDL3B INPP5A CCND2 SVIL2P ZNF415 MAP9 RP11-402P6.9 MRPS31P4 P2RY1 ERICH2 ZBTB45P2 RP11-17M15.2 ETNK2 OR10Y1P GSTM5 AC093724.2 SAA1 SPATA20P1 THBS4 RASA4DP DUXAP8
RP11-1223D19.2 RASA4CP BTNL10P TP53TG3D SORD2P ANKRD20A2P TMEM256-PLSCR3 PAX8 FAM25BP HOXB2 EHBP1 HSD3BP5 TMEM61 HNRNPA1P62 TPTE2P1 AC244489.1 TEX21P RPTN HSD3B1 TGFBR3L ROCK1 SNRK LGALS9C CERS6 RP13-33H18.1
CYP4F2 UGT2B7 RP11-146B14.1 C3orf38 LINC03124 SYNJ2BP-COX16 RIOX1 SLC18A2 SPDYE12 ZNF710 NRN1L LCE3D HNRNPA1P57 TMED7-TICAM2 RP11-611O2.3 FAM90A1 OR1H1P SMURF1 OR2A20P YTHDF3 CTD-2666L21.1 ABTB3 RP11-551L14.8 NCOR1P1 AC027682.1
GPR146 ERLEC1P1 RPSAP41 FAM25A PTCHD3P1 AC243587.1 HMGN2P5 RP11-611L7.2 RP3-465N24.5 SMAD1 TTC6 CA3 CYP4F25P SYT16 ANTXRL OR2C3 CTXND1 IFITM4P FSIP1 SIGLEC22P RP11-475I24.9 NBEAP3 C1QTNF9B C1QTNF3-AMACR HMGN2P36
RP13-726E6.2 TEKT4 FAM86FP UBE2Q2P16 GS1-114I9.3 CT62 ZFP92 KRT2 SH3BGRL2 HOXA6 FAM90A26 IQUB ATF7 PTENP1 KCTD11 OVCA2 RP11-262H14.11 MFAP3L SMURF2P1 CDK3 SBSN HMGB3P20 TMEM191B HSD3BP4 CH17-13I23.3
GJA5 ANKRD20A9P FAM91A3P RP11-478C6.2 ST13P20 ADAD2 HLF CKS1BP7 RP11-15H20.8 FKBP4P1 RP11-211N8.3 ZNF702P ZP3RP REP15 RP11-986G18.3 KRTAP5-2 RP11-423H2.1 RPS4Y1 BMS1P12 CYP4F29P OR10AB1P PFN1P6 AC092835.2 ULK4P3 NPIPA8
DRC11L MUCL3 RP11-81A22.5 RP11-343C2.9 ACOT6 ADH1A TSSK1B ADH1C RP11-506K19.1 KRTDAP AP002884.2 C16orf46 SPINK7 RP11-844P9.2 CDRT15 SNX18P26 XXBAC-BPG181B23.6 RPL23AP49 MTTP SMIM10L2A GLUD1P2 MTURN LA16C-306E5.2 CD27 SYT14P1
RP11-1277A3.2 FAM90A2P ANKFN1 SAA2-SAA4 YPEL3 UBE2L4 ZNF57 ANKRD40 TDH RPL7L1P1 ZNF729 KIAA1191 XKR7 RFLNA CXorf49 CXorf49B NKD1 IGHE GPR55 GXYLT1P4 AC096579.13 SFTA2 BMS1P21 FAM187B2P LA16C-60H5.7

Transcription factor: HOXA3 (homeobox A3)
